il11ra
Homo sapiens, Harmonizome dataset GeneRIF Biological Term Annotations

interleukin 11 receptor, alpha. Interleukin 11 is a stromal cell-derived cytokine that belongs to a family of pleiotropic and redundant cytokines that use the gp130 transducing subunit in their high affinity receptors. This gene encodes the IL-11 receptor, which is a member of the hematopoietic cytokine receptor family. This particular receptor is very similar to ciliary neurotrophic factor, since both contain an extracellular region with a 2-domain structure composed of an immunoglobulin-like domain and a cytokine receptor-like domain. Multiple alternatively spliced transcript variants have been found for this gene. [provided by RefSeq, Jun 2012] (NCBI Entrez Gene Database, 3590)

Set type: biological term
Association: gene-biological term associations from literature-supported statements describing functions of genes
Measurement: association by literature curation

Genes (2):
- IL11 (interleukin 11)
- IL11RA (interleukin 11 receptor subunit alpha)
